Organism: Homo sapiens
Source: ChEA3 tissue library, retina
Content: genes co-expressed with the factor in samples of this tissue

Co-expressed genes (300):
ARID2, PLCG2, JMJD1C, FAM135A, UBAP2, ACOT13, DNAH14, KAT7, TNRC6B, GDAP2, GIGYF2, PCNX2, RPS20P31, FNIP1, AVL9, EEF1A2, BRAF, LCMT2, ZNF252P, ALMS1, RNF19B, RGPD8, FHIP1A, TACR1, DOCK4,
DOCK3, RP11-666F17.2, EML6, MKLN1, HIPK2, TRAJ41, TTLL5, C19orf81, IDI2, RESF1, PHC3, DHDDS, N4BP3, AKNA, FAM120B, ZNF483, SYNE2, HMBOX1, NCOR1, AL109923.1, RIMBP3, TRNP1, CDC73, CDC42BPA, PRR4,
LMBR1, TOGARAM1, PPIAP16, PRKCE, ZNF407, C1QTNF4, HIGD1B, APOL5, ARHGAP39, TRAJ14, SETD2, NRTN, PWWP2A, CPSF1P1, ADGRB1, FBXO2, AKAP12, TRAJ40, CASZ1, FAM78A, VPS13D, SLFNL1, UHRF2P1, RP3-323B6.1, AC006509.7,
SLMAP, EID3, HTT, MAPK8IP2, RNF11P2, OR13J1, BICRAL, UNC5A, ATP6V1C1, EXOSC6, DTNBP1, HSPE1P11, KMT2C, AC003080.4, GNAZ, SPINK4, RP11-49I11.2, FBXL14, MACF1, SCMH1, RPL36AP41, KLHL11, DMAC1P1, CFC1, CKB,
APLF, DDX3P1, EYA1, RP11-163E9.1, ZNF808, COX7A1, INO80D, RREB1, KIF16B, PATJ, RP11-678B3.1, ZNF460, USF3, RIC8B, GALNT9, DYM, ARHGAP32, OSBPL2, SENP5, CRHR2, RP11-274J7.3, RP11-403I13.4, RP11-358N4.3, KCNA4, SLN,
MRPL49P2, OPN1MW2, EXOC6B, EIF4E1B, DEFB119, RP11-154D6.2, PTPDC1, ARHGEF12, TRAJ49, CREBRF, H4C15, DNAJC16, EPS15, TCF20, ATXN2, PDHA1P1, RP3-477O4.5, TCERG1L, RTBDN, RBKS, SLC35E1P1, STK32C, ZFAT, CALY, TM2D1,
JAKMIP1, POLR3DP1, VCPIP1, NIM1K, GAREM1, GABRG3, NRN1L, FAM76A, SAXO5, LSM12P1, SAMD8, RBM15, SLC25A6P3, DDX10, QSER1, PRSS56, HECTD4, AC006195.2, LMTK2, LA16C-4G1.4, FAM222A, CTD-2026G22.1, RP11-236P24.1, MT3, FAM193A,
TSGA10, RP11-277I20.3, GP1BB, CNOT4, NEURL1, MKRN5P, MON1B, XRRA1, NKD2, ESPN, SEPTIN1, AC007679.4, PITPNM1, DTX2P1, KDF1, BLTP1, TRAJ42, RP1-139G21.4, C1orf115, HPCA, RALGAPA1P1, ANKRD17, PPFIA3, RASGRP1, IMMP1LP3,
YPEL4, WWOX, RTN4RL1, RP11-210K20.6, RGS9BP, ERBIN, CTD-2060C23.1, SPEN, RP11-191L9.5, TULP4, KCNH7, RP11-1280N14.3, AP000705.6, RDH8, TRAC, B3GALNT1P1, TMPPE, RP11-277I20.2, TRAJ35, RP11-123C21.3, RP11-49I11.3, SNCB, RP11-169I9.2, NFAT5, CHFR,
RP11-411G7.2, TRAJ30, C2CD3, AC073333.1, H4C16, SMG1P6, MGST3, ZBTB20, RP11-420A21.1, SLC6A9, SLC4A1, RP11-3K24.2, GUCA1C, PPEF2, FIMP1, MGA, AC018442.1, CPLANE1, SMG1P1, LIN7B, RP11-124L9.1, AC016831.6, RP11-629O1.4, MAK, CPNE6,
TRAJ36, PON1, PSD, TAFA3, DPF3, VDAC1, ASH1L, RASGRF1, POU5F1P5, BEX5, SPMAP1, TRIML2, CAMTA1, MAP1LC3A, CTD-2024I7.1, AMZ1, ATP6V0E1P1, POC5, SERPIND1, BICDL1, RP11-164H5.1, HIGD1AP17, KLHL8, RETREG3, LINC01347,
HCN1, NANOGP9, AGAP1, DUSP10, RP11-713C19.1, MIDEAS, GRTP1, OXNAD1, AC009060.1, RP11-216N21.2, ANK3, CLUHP6, BCAS3, GPR75-ASB3, OR1N1, AIMP1P2, NCKAP1, RP1-127B20.4, PTPRU, PM20D1, GPR158, REC114, ARHGAP45, RP11-23J9.3, PREX2

Transcription factor: RHOXF2 (Rhox homeobox family member 2)
